Organism: Bos taurus
Source: Gene Ontology annotations
Aspect: biological process
Evidence codes: IEA electronic annotation

Genes annotated directly (1):
- G2E3 (G2/M-phase specific E3 ubiquitin protein ligase): involved in, IEA

Further genes annotated to more specific terms (52):
A0AAA9S2K6, ACD, ATR, ATRX, AURKB, BRD2, BRD3, CDK1, CENPA, CYREN, ERCC6, ESR1, FAM47E, HASPIN, HLTF, HTATSF1, INTS6, KNL1, KNTC1, LEF1, LOC112445002, LOC782601, MCM8, MDC1, MRNIP,
MTBP, NBN, PLK1, PPHLN1, RAD17, RAD21, RB1, RHNO1, SIRT6, SLF1, SLF2, SPDL1, TASOR, TERF2, TERF2IP, TINF2, TNKS, TNKS2, TNRC18, TONSL, TP53BP1, TPP1, WAPL, XRCC5, ZMYND8,
ZW10, ZWILCH

GO term: protein localization to chromosome
Any process in which a protein is transported to, or maintained at, a specific location on a chromosome.
Identifier: GO:0034502
Synonyms: protein localisation to chromosome
Parent terms: is a protein localization to organelle
Child terms with annotated genes: protein localization to chromosome, telomeric region (10); protein localization to chromatin (18); protein localization to chromosome, centromeric region (13); protein localization to condensed chromosome (9); protein localization to site of double-strand break (11)
